GO term: regulation of transmembrane receptor protein serine/threonine kinase signaling pathway
Species: Bos taurus
Database: Gene Ontology annotations
Description: Any process that modulates the rate, frequency, or extent of the series of molecular signals generated as a consequence of a transmembrane receptor serine/threonine kinase binding to its physiological ligand.
Identifier: GO:0090092
Synonyms: regulation of transmembrane receptor protein serine/threonine kinase signalling pathway
Parent terms: is a regulation of signal transduction
Regulates: regulates cell surface receptor protein serine/threonine kinase signaling pathway
Child terms with annotated genes: regulation of transforming growth factor beta receptor signaling pathway (62); regulation of BMP signaling pathway (47); regulation of activin receptor signaling pathway (10); positive regulation of transmembrane receptor protein serine/threonine kinase signaling pathway (60); negative regulation of transmembrane receptor protein serine/threonine kinase signaling pathway (62)
Aspect: biological process
Evidence codes: IEA electronic annotation

Genes annotated directly (1):
- BMPER (BMP binding endothelial regulator): involved in, IEA

Further genes annotated to more specific terms (123):
LATS2, FLCN, SULF1, ZNF423, IL17RD, GDF6, FBN2, SKIL, TMEM53, EP300, CHRDL1, CRB2, HTRA3, THBS1, INHA, SPRY2, ACVR1B, KCP, USP15, SKI, ADAM17, STRAP, CRKL, CITED2, PPP1R8,
ENG, ADISSP, STK11, HIPK2, BMP6, SMAD7, BMPR2, WFIKKN2, TGFB2, GDF15, CIDEA, TWSG1, GDF2, SKOR2, SMAD2, VWC2, VEPH1, ZNF451, SPRED2, NUP93, CDH5, TGFB1I1, LATS1, PMEPA1, FERMT1,
ERFE, ACVRL1, TRIM33, VASN, BMP7, EMILIN1, LDLRAD4, FSTL3, SORL1, SMAD3, CER1, A0A3Q1MWG2, TGFBR3, SMURF1, PRDM16, ZNF703, SPRED1, FBXL15, ARK2C, CILP, KDR, NRROS, TSC22D1, NBL1, CHRD,
ADAMTSL2, SDCBP, ZEB2, SPRY1, ELAPOR2, BMP4, WNT1, CSNK2B, CREBBP, SKOR1, HSP90AB1, GREM1, NOG, INHBA, LRP2, PDPK1, FKBP1A, UBE2O, GDF7, MYOCD, BAMBI, CDKN1C, LRG1, ASPN, SIRT1,
TGFB1, CD109, ILK, NODAL, SNW1, LEMD3, DKK1, GDF11, BCL9L, SOSTDC1, UCMA, FKBP8, GDF5, INTS9, SPART, NOTCH1, FST, BMP10, GIPC1, NGLY1, CDKN2B, BMP5, SOST
